# Rab8a

Organism: Mus musculus
Source: miEAA, NPInter mature

microRNAs (11):
- mmu-miR-1946b
- mmu-miR-30c-1-3p
- mmu-miR-763
- mmu-miR-6369
- mmu-miR-3099-3p
- mmu-miR-24-1-5p
- mmu-miR-5124b
- mmu-miR-6410
- mmu-miR-6361
- mmu-miR-6413
- mmu-miR-484
